Disease: Sindbis virus infection
Species: Homo sapiens
Database: DisGeNET, all sources
UMLS: C2062416
Class: Disease or Syndrome

Score below 0.1, mostly text-mined (6):
- BCL2 (BCL2 apoptosis regulator)
- ISG15 (ISG15 ubiquitin like modifier)
- ELAVL1 (ELAV like RNA binding protein 1)
- KNG1 (kininogen 1)
- UBA7 (ubiquitin like modifier activating enzyme 7)
- DICER1 (dicer 1, ribonuclease III)
